GAD Gene-Disease Associations
Organism: Homo sapiens
Source: Harmonizome
Gene-disease associations curated from genetic association studies

fever; neoplasms; neutropenia: MBL2
  disease cluster belonging to disease group cancer (Genetic Association Database)
hepatitis c, chronic; liver cirrhosis; recurrence: APOE, MTHFR
  disease cluster belonging to disease group infection (Genetic Association Database)
mesothelioma; neoplasm of pleura ; pleural neoplasms: ERCC2, OGG1, XRCC1, XRCC3
  disease cluster belonging to disease group cancer (Genetic Association Database)
coronary restenosis; hyperhomocysteinemia: MTHFR
  disease cluster belonging to disease group cardiovascular (Genetic Association Database)
cardiovascular diseases; hearing loss, sensorineural; hearing loss, sudden: F2, F5, ITGB3, MTHFR
  disease cluster belonging to disease group cardiovascular (Genetic Association Database)
body composition changes: UCP3
  disease cluster belonging to disease group metabolic (Genetic Association Database)
carcinoma, basal cell; carcinoma, squamous cell; head and neck neoplasms; lip neoplasms; skin neoplasms: MYCL
  disease cluster belonging to disease group cancer (Genetic Association Database)
coronary disease; coronary restenosis: P2RY12
  disease cluster belonging to disease group cardiovascular (Genetic Association Database)
carcinoma, non-small-cell lung; diarrhea; exanthema; head and neck neoplasms; lung neoplasms; neoplasms, squamous cell; ovarian neoplasms: ABCG2, CYP3A4, CYP3A5, EGFR
  disease cluster belonging to disease group cancer (Genetic Association Database)
cerebral infarction; intracranial arteriosclerosis: ADM, APOA5, APOE, LPL, MMP3
  disease cluster belonging to disease group cardiovascular (Genetic Association Database)
birth weight; body weight; diabetes mellitus type ii; diabetes mellitus, type 2: PGM1
  disease cluster belonging to disease group unknown (Genetic Association Database)
hepatolenticular degeneration; liver failure, acute: ATP7B
  disease cluster belonging to disease group unknown (Genetic Association Database)
nephropathy in other diseases; retinopathy: APOC3
  disease cluster belonging to disease group renal (Genetic Association Database)
cataract; obesity: FTO
  disease cluster belonging to disease group vision (Genetic Association Database)
htlv-i infections; paraparesis, tropical spastic; tropical spastic paraparesis: HLA-A, HLA-B, HLA-C, HLA-DRB1, VDR
  disease cluster belonging to disease group infection (Genetic Association Database)
iron status and erythrocyte volume: TMPRSS6
  disease cluster belonging to disease group metabolic (Genetic Association Database)
hypertension; glucose tolerance; insulin; hematology indices: IRS1, PPARA, PPARG
  disease cluster belonging to disease group cardiovascular (Genetic Association Database)
epstein-barr virus infections; multiple sclerosis: MC1R
  disease cluster belonging to disease group infection (Genetic Association Database)
alzheimer disease; alzheimer's disease; delirium; recurrence: APOE
  disease cluster belonging to disease group neurological (Genetic Association Database)
cardiovascular diseases; hyperlipoproteinemia type ii: APOE, CFH, LDLR
  disease cluster belonging to disease group cardiovascular (Genetic Association Database)
arthritis, rheumatoid; liver cirrhosis, biliary: CTLA4, ICOS
  disease cluster belonging to disease group immune (Genetic Association Database)
lipids; myocardial infarction: PON1
  disease cluster belonging to disease group cardiovascular (Genetic Association Database)
pharyngitis; rheumatic heart disease; streptococcal infections: HLA-DRB1
  disease cluster belonging to disease group unknown (Genetic Association Database)
arterial occlusive diseases; recurrence: IL6
  disease cluster belonging to disease group cardiovascular (Genetic Association Database)
coronary thrombosis: GP1BA
lupus erythematosus; lupus nephritis: IL12B, IL12RB1, OAZ1
  disease cluster belonging to disease group immune (Genetic Association Database)
coronary disease; coronary stenosis; myocardial infarction: LPL
  disease cluster belonging to disease group cardiovascular (Genetic Association Database)
beta thalassemia; beta-thalassemia; overweight: ESR1
  disease cluster belonging to disease group hematological (Genetic Association Database)
dna damage; head and neck neoplasms: GSTM1, GSTT1
  disease cluster belonging to disease group cancer (Genetic Association Database)
apoplexy; brain ischemia; diabetes complications; hypertension; stroke: ACE, APOE, F2, F5, MTHFR
  disease cluster belonging to disease group cardiovascular (Genetic Association Database)
